microRNA set: GO0051385 response to mineralocorticoid stimulus
Species: Rattus norvegicus
Database: miEAA, miRWalk GO mature

microRNAs (3):
rno-miR-133a-3p rno-miR-133b-3p rno-miR-30c-5p
